Gene list: hsa-miR-4422
Species: Homo sapiens
Database: Harmonizome dataset TargetScan Predicted Nonconserved microRNA Targets
Link: http://www.targetscan.org/cgi-bin/targetscan/vert_70/targetscan.cgi?mirg=hsa-miR-4422
Set type: microRNA
Association: target gene-microRNA associations predicted using nonconserved miRNA seed sequences
Measurement: association by computational motif search

Genes (639):
ITM2A, RNASEH2B, SNRPF, NT5DC1, SLC35G1, LRIG3, TOR1AIP2, RNF182, KLC1, TP63, DNAJC24, SLIT3, CDKN2D, DCDC2, SPEF2, NUTM2D, COCH, CPA3, HSD17B6, PRY2, TCF24, CRABP2, EXPH5, FBXO38, ZNF630,
MPZL2, CLPX, CSRP3, CILP2, PSMG4, FAM161A, SLK, ZNF527, MPPE1, TRAT1, BATF, TSPAN12, MISO1, PRY, PDZK1, RFPL3, USP45, FST, RFPL2, RAB39B, LINC02877, TRIM23, RMDN2, ZNF592, CLP1,
TRDMT1, DPY19L4, SPP1, ING3, UTP23, TFPI, RRAGD, SMC1A, C15orf32, FAM218A, SLC22A15, RAB20, LUM, ATRNL1, KIF20A, FSTL5, TNFRSF10B, OLFM4, OSTF1, SRGN, SPACA1, CR1, SYT14, INTS14, RNF149,
OCLN, TXNDC15, CEP95, SQLE, UNC13C, GCA, AKTIP, SRSF12, HSPA4, FOXR1, CD200R1, ABCB11, PTPRE, ABCD3, BLOC1S3, FBXL5, NAA20, MTFR1, DACT1, BBS7, CCDC82, SEH1L, WDR20, AK9, TBCEL,
MITF, NUP88, MFAP3L, ALK, MMS22L, RNF7, TTPA, WDHD1, CLCN4, CENPU, SAMHD1, ERAP1, ECT2L, PIBF1, P2RY14, RNF180, PCDH15, SLC1A2, ASIC2, LRRK2, CENPBD1P, PHF19, ORC5, DYNLT3, DCPH1,
CNOT6, SAMD9, ZFP90, F3, ME1, DYNLT5, ANAPC16, THOC7, DUSP12, CNTNAP3B, SDHD, CEP57L1, RUFY2, SULT1B1, GSAP, NUSAP1, DISC1, SLC46A3, PRR32, LYRM4, DCAF12L2, VAPB, TIPARP, TDP2, AGBL2,
TSPAN2, BRD7, ESCO2, C9orf40, LRPPRC, GRP, EFCAB7, NRXN1, LEMD3, SAMSN1, TCAF2, IDO2, GOLM2, UBE2B, CEP192, KBTBD3, SAXO6, ZNF22, BTBD10, PNN, TMEM17, FYRD1, NPVF, RFPL1, N4BP3,
KRTAP1-5, TRIP11, PPP1R8, FBXW8, PASK, SLC67A2, DYRK1A, RPAP3, BLTP3B, DUSP19, ERCC6, HORMAD1, GATA6, NRBF2, ZNF681, SKA3, RBPMS, ZC2HC1C, OTOR, KIAA0825, PREX2, AGFG1, DZIP1, TARS1, PDE1C,
ALG10B, SFI1, DNAJC12, DENND2A, ADAMDEC1, EIF2AK4, FNTA, PHLPP1, ZNF175, ARID2, RPL13, TMEM50A, RALGPS2, ZKSCAN5, PRR16, CNPY1, CDC123, COL3A1, GAS2, ATAD5, CYP2C18, CCPG1, SNTB2, QKI, HECTD2,
ACTC1, TBX18, TOLLIP, KERA, PEX7, ATXN3, CCDC121, TET2, XCL1, MAGEB3, AFF4, CNTNAP3, GNL3L, DAB2, INSL5, RPS6KA5, MCMDC2, RMND5A, SLC7A2, ZSCAN12, TMEM14A, GSTCD, ABCC3, AK7, SLC27A6,
ANKRD31, COLEC10, CCDC144NL, ZNF74, MSTN, MBNL2, PLPP1, HACE1, FBXO30, G0S2, CAV2, AMZ2, BORCS7, GBP6, NOC3L, ANKRD46, MANSC4, IL31RA, GPR179, TMEM38B, STX2, SERPINB7, ERI2, CFAP92, ATP7A,
CYP1B1, TRNT1, CLDN16, PLCB3, PATJ, CYP7A1, RBL2, GPA33, SERPINE1, CYYR1, PHC3, WDR91, CDC27, VPS37A, SAMD3, POLR1F, DNAJC21, FAM133A, ZNF595, NEK7, SRSF1, UPRT, UTP25, AMOT, CCDC152,
RRM1, PSMC2, TTC14, ZSCAN4, ZNF367, LEPR, GPRASP1, APOLD1, MAGEC1, MAP7D3, GLE1, ACSL3, PPIL6, PRR23C, TGDS, FRG1, PUDP, DDX18, SOCS5, SWT1, STAU2, NDST3, ACTL6A, CBLB, MYO6,
KDM4C, RUNDC3B, ZBTB11, ASPH, SLC39A6, OR12D3, LUC7L3, RBM46, PCDHB7, ANKRD34B, TMTC1, PPP2R5A, VPS13A, CTNNA1, RASA1, PHKB, NMI, HIPK1, FCF1, COL21A1, CNOT4, C5orf24, GALC, MRPL22, PARD6G,
ROCK1, FAT4, KBTBD7, RBMXL3, ERCC8, CCDC170, HMGN1, RAB3GAP2, PPP2R1B, SPEN, TAF1B, VPS13C, ABHD17C, NSD3, PCDH17, ARHGAP40, EFHC1, TEX12, SGPL1, DRD1, CYP2U1, ATRX, KRTAP4-9, DNAJC15, KRTAP4-7,
NET1, FLT1, PGK2, ME2, ENPEP, POPDC1, ISCA1, GTF3C3, ARHGAP26, NIPA1, ZNF677, CXCL14, LRIT3, TRPC6, SPIN4, ZNF780B, KAT6B, TRMT11, EPM2A, RPAP2, ENTR1, L3MBTL3, CALU, CEACAM6, ADD3,
ANKS1B, RAMAC, TRMO, RAD17, TPM1, GPR39, PRRC1, RNF207, TRIP13, GPR82, CEP55, TCEAL3, KDM5C, ATG4C, ZNF682, RRH, CDH26, DBR1, RAD9B, ITCH, PCDHB13, H2AZ2, PRXL2C, EGR2, SLC5A7,
PIP4K2A, PDCD6, RCAN1, TMEM131, EVI2A, GINS3, UBE2D3, TIGAR, EPHA10, NAA50, STYK1, PAXBP1, JAZF1, POLR2D, MEGF10, DMXL1, PCNX4, KLHL1, FAM124B, VASN, USP43, GPRASP3, ERICH1, RNASE4, SYPL1,
GSPT2, RPL15, CARNS1, TRA2A, COL15A1, ARMC1, PMCH, MED4, PARPBP, DCBLD2, DLX4, MAGEC2, TCEAL6, STAG2, ZNF660, DIDO1, HPCAL4, DBF4, EHHADH, SNX2, UBTD2, OCA2, SNRPG, ZNF737, TCERG1,
SOCS2, CLEC4D, TMEM203, TRIM55, CENPF, DIAPH3, AHR, SLC16A4, SLC10A7, MS4A2, GSKIP, ACRV1, TMEM33, HAUS2, TAGAP, SLC25A53, HMGN5, UBE2A, MGARP, ARRDC3, SPATA18, S100A2, SPRYD7, C5AR1, TUSC3,
C14orf39, LSM8, CLIC5, FBN3, SLC26A9, TCP10L2, GLCCI1, LMO3, UBE2G2, CENPA, SGO1, CWC25, DIMT1, EFNB1, SPG21, SELENOF, MMAA, LMOD1, GPRIN3, MSRA, SMIM15, CNTN4, GYG1, STYX, ACTR2,
ASPN, PTGFR, LGSN, MAP2K5, HFM1, ATF3, DDHD2, SOSTDC1, MAT2A, N4BP2, RBMXL2, CTR9, PCYOX1L, CTNND1, ZNF280D, DACH1, RND3, VPS4B, CDC23, MCF2, SNRPB2, P3H3, ZNF620, XAF1, MBL2,
TYW3, PRMT6, CHMP5, XPNPEP3, ANKRD37, PTCH1, CHST11, BFSP1, PLOD2, ZKSCAN3, HSP90AA1, COL24A1, CCDC34, LIG4, ACACA, NLRP8, ELF1, OTUD6B, SEPTIN10, GLRA3, FBXL2, TMPPE, TAPBP, TTC9, SNX25,
LEPROTL1, DENND5B, CERKL, PLXDC2, TTC17, NEIL3, CALHM6, SMC4, ELF3, UNC5D, PPT1, GNG11, POLB, USP51, PRP4K, ZFP1, CD300C, DHX33, CD40, TEPSIN, COX19, FGD5, SLC19A4P, DBNL, CACUL1,
SIM2, EXOSC9, IRX4, KLRC2, NAV1, COX11, GBE1, CRELD1, EPS8, CPQ, PGM2, OSBP, RBMS2, ZNF136, PTCD2, PYCR2, RAB12, UGP2, CDKL1, SULT1C2, TUBAL3, EPHA5, BFSP2, RSPO2, TUBB1,
IL31, KCTD8, ECE1, CISD1, CCDC8, ZNF606, HSD17B13, ODAD2, FBXO31, SPATA6, IL22RA2, RAB18, ZNF546, ZNF829
